Organism: Homo sapiens
Source: miEAA, GO Annotations mature

microRNAs (3):
hsa-miR-93-5p, hsa-miR-30c-5p, hsa-miR-29b-3p

microRNA set: negative regulation of protein secretion (GO:0050709)
